# hsa-miR-191-5p (part 2 of 3)

Organism: Homo sapiens
Source: DIANA-TarBase v9

Targets supported by HITS-CLIP, Microarrays, continued:
HIVEP2, HNRNPA1, HNRNPH3, HPS5, HSPA2, HYCC2, ICAM1, ID2, IER3, IER5, IFNGR2, IGF2BP1, IL6ST, INPP5E, ITCH, ITGAV, JAG1, JUN, JUNB, KANSL3, KCTD3, KDM3A, KDM5A, KDM5D, KDM6A,
KDSR, KIF27, KIF2C, KIF5A, KLF10, KLF4, KMT5A, KMT5B, KYNU, LARP4B, LGALS8, LGALSL, LIMK2, LONRF3, LOXL4, LRIG1, LRRC57, LTBP2, LURAP1L, MAN2A1, MAP1LC3B, MAP3K3, MAP4K3, MAPK8IP3, MASTL,
MED17, MFN2, MGME1, MICAL2, MRPL50, MRPS30, MRRF, MSANTD2, MTA2, MTFMT, MTRR, MYL12A, MYNN, MYOF, NAA25, NANP, NAT10, NCEH1, NDRG1, NDUFAF7, NDUFB5, NEDD4L, NEK7, NFE2L2, NFKBIE,
NFKBIZ, NIPA2, NKIRAS1, NOL9, NPC1, NPTN, NR1D1, NR3C1, NRF1, NRIP1, NTAN1, NUAK1, NUP37, NXF1, ORC2, OSBPL3, OSER1, OTUB2, OTUD1, OTUD6B, PAK1, PANX1, PARP12, PATZ1, PCF11,
PCID2, PDCD11, PDGFA, PER2, PHACTR4, PIGG, PIGW, PIM2, PIP4K2A, PLAU, PLEKHH1, PLEKHM1, PNMA1, PNRC2, POLR1F, POLR3C, POMT2, PPIG, PPP1R8, PPP4R3B, PRKAG1, PRKCA, PRPF4, PSEN1, PTAR1,
PTP4A1, PTPRM, PYGB, QRICH1, RAB21, RAB5A, RAD54L2, RANBP9, RAP2B, RAPGEF2, RAPGEF6, RASD1, RBM5, RCOR1, RIPK4, RIT1, RNASEH1, RNFT1, RRP36, RSPRY1, RSRC2, RUNDC1, RWDD1, SAMD4A, SAMD8,
SAP30BP, SARNP, SARS1, SART3, SAT1, SBNO2, SCO1, SCPEP1, SEC23IP, SEH1L, SERPINE2, SF3B3, SH3RF1, SIK3, SLC25A32, SLC30A7, SLC35D1, SLC40A1, SLC49A4, SLC7A6, SMAD3, SMAD7, SMCHD1, SMURF2, SMYD4,
SNAPC1, SNX9, SOCS6, SPIRE1, SRGAP1, SRPK2, SRRD, SRSF10, SRSF3, SRSF7, SRSF8, STARD13, STK17A, STK36, STOM, SUPT6H, SUPT7L, SVIL, TANC1, TBC1D22B, TCF12, TDP1, TGFBR2, TGS1, THBS1,
THOC5, THSD4, TIAM2, TLE4, TM2D2, TMEM167A, TMEM185B, TMEM236, TMEM45A, TMEM62, TOB2, TP53BP2, TRA2B, TRAFD1, TRAK1, TRAM1, TRAPPC14, TRIM33, TRIO, TRPM7, TSR1, TTC27, TUBD1, TUBGCP6, TUFT1,
TXNDC15, TXNL1, UBE2D1, UBE2E1, UMPS, USP32, USP40, USP42, UTP6, VAPA, VDAC3, VLDLR, VPS11, VTI1A, WARS1, WDR35, WEE1, WSB1, XPNPEP3, YEATS2, YTHDF2, ZBTB7A, ZC3H11A, ZC3H4, ZDHHC2,
ZNF267, ZNF516, ZNF574, ZNF644, ZNF654, ZNF710, ZNF8, ZNF804A, ZNF823

Targets supported by HITS-CLIP, Microarrays, PAR-CLIP (429):
AARS1, ABCA1, ABL1, ACIN1, ACOX1, ACTN4, ADNP, ADNP2, AEN, AFDN, AFF4, AGO2, AGPS, AKIRIN1, AKIRIN2, AMMECR1L, ANKRD12, ANKRD13C, ANKRD40, ANKS1A, AP1G1, ARHGAP32, ARHGAP35, ARHGEF17, ARID1A,
ARID2, ARID4B, ARL4A, ARL5B, ARL6IP5, ARNT, ARRDC3, ASXL1, ATF2, ATG12, ATMIN, ATP6V1D, ATP9A, AVL9, AXL, B4GALT5, BAHD1, BCL9L, BCOR, BFAR, BLOC1S2, BLTP3A, BNIP2, BRD10, BRD2,
BRPF3, BRWD1, BTG1, CACNA1H, CAMLG, CAPN2, CBL, CBX4, CBX6, CCAR2, CCDC50, CCNT1, CDC42SE1, CDK12, CDK6, CELF1, CEMIP2, CFAP20, CFLAR, CHD2, CHD7, CHKA, CHMP1B, CITED2, CNBP,
CNOT8, CNTNAP1, CPEB4, CPSF7, CSGALNACT1, CUL3, DCAF12, DCTN5, DCUN1D5, DDB1, DDX56, DENND5A, DIAPH3, DIDO1, DNAJB1, DNAJB9, DPH5, DST, DUSP11, DUSP16, DUSP5, DYRK1A, E2F3, EAF1, ECD,
EFCAB14, EFTUD2, EHMT1, EIF1AD, EIF2S1, EIF3B, EIF4A3, EIF4G1, ELAC2, ELL, ELL2, ENTPD7, ENY2, EP300, EPHA2, EPM2AIP1, EXTL3, FAM91A1, FBXO28, FBXW7, FLNC, FNBP4, FNDC3B, FOS, FOSB,
FOSL2, FOXJ3, GATAD2B, GCN1, GLCCI1, GNA13, GOLGA4, GPATCH8, GPRC5A, GSK3B, GTF2A2, GTF2E2, GTF3C1, H1-0, HAPSTR1, HCCS, HDIP1, HERPUD1, HES1, HIPK3, HNRNPDL, HNRNPF, IGF1R, IGF2BP2, IKZF5,
ILF2, ILF3, INO80D, INTS14, INTS2, ITGA2, ITPRIPL2, JOSD1, JUND, KANSL1, KARS1, KAT6A, KCMF1, KCTD10, KDM2A, KHDC4, KLF11, KLF6, KLHL15, KMT2B, KMT2C, KMT2D, KPNA4, KPNA6, KRT80,
LAMTOR3, LARP1, LCMT2, LCOR, LDLR, LIF, LMTK2, LNX2, LSM14A, LUZP1, MAFG, MAP3K2, MAP3K9, MAP4K5, MAPKBP1, MARCHF7, MAST2, MBNL2, MCM3AP, MED10, MED13, MED13L, MEX3C, MID1IP1, MIDEAS,
MIEF1, MKNK2, MMADHC, MOGS, MSL1, MSL2, MTF1, MTF2, MTMR3, MYL12B, MYLIP, NCOA3, NEK9, NFKB1, NOP2, NR4A1, NRAS, NRBP1, NSD3, NUP153, ODC1, OGA, ORMDL1, OTUD7B, PALS1,
PARD6B, PCMT1, PCNX4, PCYT1A, PDGFC, PDZD8, PFKFB3, PFN2, PHF13, PHLDA1, PHLPP2, PIP5K1A, PITHD1, PITPNA, PITPNM2, PLK2, PMAIP1, POGK, POLG, POLR3A, PPM1D, PPP1R10, PPP2CA, PPP3CA, PPP4R3A,
PPRC1, PPTC7, PRAG1, PRKAA2, PRKAR2A, PRKCE, PRMT5, PRNP, PRPF38B, PSMD2, PSME4, PTBP2, PTPN1, PTPN14, PTPN21, PTPRF, PTTG1IP, PUM1, PUM2, PURA, PURB, RAB10, RAB14, RAB30, RAB3GAP1,
RBBP6, RBM12B, RBM15, RBM22, RBM27, RC3H1, RC3H2, RECQL5, REL, RETSAT, RFWD3, RHBDF2, RHEB, RHOB, RIC1, RIOK2, RIOK3, RNF114, RNF122, RNF19A, RNF19B, RRP1B, RUBCN, RYBP, SASH1,
SBNO1, SCRN1, SCYL2, SDE2, SEC23B, SEC24A, SEMA7A, SERPINB9, SETD5, SETX, SF3B1, SFPQ, SFXN1, SH2B3, SIK1, SIX4, SKIL, SLBP, SLC20A2, SLC25A25, SLC25A36, SLC30A1, SLC3A2, SLC71A1, SLC71A2,
SLC9D1, SMAD5, SMCR8, SMNDC1, SMURF1, SNX3, SON, SOS1, SPEN, SPRED1, SPRED2, SPRY1, SPRY2, SPRY4, SPTY2D1, SRP68, SRPRB, SRRT, SRSF1, STAM, STX3, SUCLG1, SUGP1, SUGP2, SYNE1,
SYNJ2, TAF4, TBL1XR1, TBX3, TENT4A, TENT5C, TEX10, TFE3, TGFBRAP1, TLK1, TMEM39A, TNFRSF10A, TNKS2, TOMM34, TOR1AIP2, TRERF1, TRIM8, TRPC4AP, TSC22D1, TTC17, TTPAL, TXNIP, TXNRD1, UBE2O, UBE2W,
UBL3, UBN1, UBTF, UGCG, UHMK1, URB1, URB2, USP38, UVSSA, VAMP7, VAPB, VCP, VCPKMT, VEZT, VPS37B, WAC, WAPL, WDR43, WDR45B, WDR82, WWC1, XBP1, XPO1, XPO6, XPOT,
YAP1, YARS1, YTHDC1, YWHAG, ZBED4, ZBTB37, ZBTB4, ZBTB43, ZBTB6, ZBTB7B, ZCCHC8, ZDHHC7, ZFR, ZKSCAN5, ZMAT3, ZNF121, ZNF142, ZNF202, ZNF24, ZNF282, ZNF317, ZNF426, ZNF431, ZNF460, ZNF655,
ZNF669, ZNF721, ZRANB1, ZZEF1

Targets supported by HITS-CLIP, Microarrays, PAR-CLIP, RIP-Seq (18):
ANKLE2 ARL6IP1 CDC123 HIPK1 IRF2BP2 NPLOC4 PI4KB SGK1 SLC16A6 SLC20A1 SLC4A7 SLC7A1 STARD7 TCERG1 TNFAIP3 TSC22D2 VEZF1 YME1L1

Targets supported by HITS-CLIP, Microarrays, PAR-CLIP, RIP-Seq, RNA-Seq (1):
RDH10

Targets supported by HITS-CLIP, Microarrays, PAR-CLIP, RIP-Seq, qCLASH (2):
- CEBPB (CCAAT enhancer binding protein beta)
- GLYR1 (glyoxylate reductase 1 homolog)

Targets supported by HITS-CLIP, Microarrays, PAR-CLIP, RNA-Seq (3):
- GNL3L (G protein nucleolar 3 like)
- MORF4L2 (mortality factor 4 like 2)
- RMND5A (required for meiotic nuclear division 5 homolog A)

Targets supported by HITS-CLIP, Microarrays, PAR-CLIP, qCLASH (26):
FLNB, SOCS3, MFHAS1, IRS1, NUFIP2, EIF2B4, AKAP12, HECTD1, SOWAHC, RNF139, KPNB1, KDM5B, SLC39A9, ARRDC4, PPP2CB, SP1, NET1, ARPC2, NAA50, IPO7, CDS2, SLC38A2, SESN2, RRM2B, VEGFA,
DCBLD2

Targets supported by HITS-CLIP, Microarrays, RIP-Seq (16):
- IPPK (inositol-pentakisphosphate 2-kinase)
- SLC7A11 (solute carrier family 7 member 11)
- CDK9 (cyclin dependent kinase 9)
- UTP3 (UTP3 small subunit processome component)
- CTR9 (CTR9 component of Paf1/RNA polymerase II complex)
- ITPRIP (inositol 1,4,5-trisphosphate receptor interacting protein)
- HEY1 (hes related family bHLH transcription factor with YRPW motif 1)
- ZFAND2A (zinc finger AN1-type containing 2A)
- GPAT3 (glycerol-3-phosphate acyltransferase 3)
- IVNS1ABP (influenza virus NS1A binding protein)
- ZDHHC5 (zDHHC palmitoyltransferase 5)
- WDCP (WD repeat and coiled coil containing)
- NOL6 (nucleolar protein 6)
- HPS3 (HPS3 biogenesis of lysosomal organelles complex 2 subunit 1)
- SLC19A2 (solute carrier family 19 member 2)
- SERPINE1 (serpin family E member 1)

Targets supported by HITS-CLIP, Microarrays, RIP-Seq, qCLASH (1):
TSC22D3

Targets supported by HITS-CLIP, Microarrays, RNA-Seq (2):
- CCNE1 (cyclin E1)
- SLC7A2 (solute carrier family 7 member 2)

Targets supported by HITS-CLIP, Microarrays, qCLASH (16):
BIRC6, TRIB1, MACO1, GFPT1, GPR107, TENT4B, F2RL1, HSPA9, PIM1, GSR, UPF1, RTCB, KDM7A, ITPRID2, DR1, FZD5

Targets supported by HITS-CLIP, PAR-CLIP (1557):
ZBTB26, MSANTD4, ZSCAN25, ATPAF1, MMP15, ZBTB33, MYADM, PMEPA1, SLC35A3, RTN4RL1, FAM13B, KRI1, DDOST, SLC26A2, QARS1, SACS, DPY19L4, XIAP, PATL1, FAM222B, NEMP1, UBE3B, HMGA1, NONO, RAB5B,
STX6, RESF1, KLC2, LNPEP, ENSG00000254692, MPDU1, SMG8, PEX26, UCHL1, TIMM23, IPO9, HOXA3, SOAT1, LMNA, ZFP36L2, UBXN7, CDIPT, ENO1, PHF5A, MAP1B, AP2B1, SECISBP2L, DHCR7, RANBP2, ARHGEF11,
CALU, CCNY, RAB8B, SERINC1, BRAF, CAV1, MARCHF6, GNAQ, SESN3, FANCD2, FCF1, C11orf24, LEO1, PLK4, GINS1, TIA1, GFPT2, BSG, ELK1, APP, UBE2J1, OGT, THAP2, WASF2, UBR7,
MATCAP1, SLC26A6, MID1, ANKRD17, RNF141, PMP22, CDK2AP1, C9orf78, RIF1, COX7C, SLC2A3, PTPN11, SCAF4, U2AF2, ANKHD1-EIF4EBP3, NFIB, ABCC10, TMEM181, MLEC, RAB5IF, CSNK1E, SPCS3, PSMD14, WWTR1, DIP2B,
SRSF2, MTMR4, DNAJB6, ADAR, PGK1, TIMM21, WBP2, SLC16A7, ZFAND6, MCMBP, ATP6V0D1, DEK, ETV5, EIF3E, CANX, BCL2L2, BUB1, RPL23, GPATCH2L, CD151, LRR1, RANGAP1, SF1, RETREG3, UBR4,
EPC2, DNAJC10, MAP1S, LHFPL2, CNOT1, TACC2, MAN2B2, HMGB2, RBM4B, MKRN1, PLPP2, AP2A1, GABBR2, PRRC1, WNK1, NUP155, PTGFRN, NDUFA9, RAPGEF1, POM121C, HSPA1B, YWHAQ, DYNC1H1, HNRNPR, ARAF,
SLC38A9, TMEM69, ZNF384, KLHDC3, NOMO1, NUDT21, SCAF11, MIDN, HUWE1, SRSF9, RBBP7, TK1, LSM5, ATP2B4, FZD6, PGAM5, FBN2, CAPRIN1, KLF3, SNX12, RPL32, ZFHX4, SCAMP2, MDM4, NAA60,
C1QBP, UBR2, MTPN, SRRM1, PAIP2, RAB22A, NEFH, NACC2, SLC23A2, FAM199X, E2F2, SRRM2, ESPL1, PRKCD, STX12, PGD, ACACA, CSF1, NGLY1, RBM15B, MAP2K4, CERS2, ATG7, LIN9, NDC1,
MSH6, UBE4B, TM2D3, HEATR5A, FZD3, GOLPH3, SHOC2, PTCH1, NDUFAF4, EMC2, GJC1, SNTB2, FNIP2, WDR26, RNF41, PEAK1, PDS5B, PSMC2, HECW2, FRY, SCD, TMX2, PHF20L1, MBOAT7, CSNK1G1,
CNOT6, ZBTB20, POMK, DDX23, LANCL1, CRKL, ZNF341, SPAST, SMG7, ARHGAP33, MEF2D, GOLGA7, PANK3, KIF1C, PTRHD1, MLLT3, LDLRAP1, NETO2, RAB11FIP2, TMEM267, TAOK1, KCTD15, MAD2L1, THTPA, KIF21B,
CS, ZBTB41, TJAP1, GPRC5B, BRD3, TRIM36, ALDH9A1, RTKN, SUMF2, MAGEF1, CAD, SREK1, BLM, RAD51C, TAF3, SYNCRIP, UBE2E2, VPS26A, RRP15, ATP5F1B, UTP20, MED31, NUP188, RAP1GAP, KDM4A,
STK24, SLC35B4, MTSS1, SLC39A6, ARMCX3, ATG13, SURF4, KLHL11, SLC36A1, INSIG1, MARVELD2, PPP1CC, ZNF562, ZZZ3, SLC38A1, SLC25A6, TBC1D9, NCLN, RNPEP, UBE2R2, VHL, RBM12, DAZAP1, CAMTA2, CDKN2C,
OSBP, ZNF281, ITM2B, TUBA1B, ARHGAP29, GAB1, AGAP1, LETM1, FGF1, DDAH1, ZBED6, SEC22A, DGKH, HOOK1, OCLN, PGAP1, MORF4L1, HR, CENPO, FSD1L, FASTKD4, CBX5, PDXK, PDK3, HSPH1,
TTC38, ATP6V1C1, ZNF805, MAP7D2, FAT1, EZR, PLAUR, CDH1, THRAP3, KPNA1, ADGRL1, TPI1, E2F5, H2AZ2, EI24, AIMP1, THOC1, CEP55, ADD1, PTPDC1, TGOLN2, ACVR1B, EIF4EBP2, BAZ2A, SIN3A,
PEA15, R3HDM1, ARHGAP30, CHAF1A, B3GALNT1, CAMSAP1, FBN1, ZNF280B, PXK, CHEK1, ANXA6, TSPAN14, ASF1B, LPCAT3, MIGA1, F11R, NPAT, ZNF496, HLA-C, H2AX, BEND4, CENPF, PRTG, HTATSF1, PEG10,
RGMB, HDAC1, FKBP1B, SLMAP, WDFY3, DLGAP1, POLE4, RPS21, ATP2B1, TMEM179B, CTNNB1, CYB5R4, NSD1, ADGRA3, GABRA2, DPAGT1, MLLT1, ZIC2, EIF3A, PAF1, SUDS3, CANT1, KPNA3, SCAI, CEP78,
SMAGP, ACTL6A, ZNF302, VARS2, NUP50, WDR59, TOMM70, RIPOR2, CCNH, PPM1F, SP3, CD46, SMIM13, PAPSS1, PRRC2C, UBL4A, UBE3A, PRPF8, PTDSS1, ASAH1, USP6NL, TMBIM1, ITPK1, ATXN1L, SCP2,
PDHB, MAPRE1, SUSD6, TRPM4, HYOU1, PGRMC1, RSBN1L, PRLR, SMARCC2, CYB561A3, DDX21, TAF2, TAF15, LOC128125816, UBE2G1, MOB4, PSAT1, PCCB, ZFP91, ZNF609, RIMOC1, LMNB1, TRIM37, DNASE1L1, ALKBH5,
MTX3, OAZ2, N4BP3, MAPK1IP1L, CALM2, BAG4, ATXN7L3B, GABARAP, DNAJB14, MEIS2, CLTA, CHTF8, SNRNP200, PACS1, CMAS, FOXO3, MPRIP, B3GLCT, NFIC, CD59, ABL2, SGK3, CARD8, POM121, STOX2,
PHTF2, ACVR2B, GSK3A, COX15, PTK2, LAMP1, HSP90B1, AKAP11, NT5DC2, SSU72, MIER1, VMP1, VDAC2, FEM1C, BLOC1S4, TMEM250, ZNF672, SDHA, BPGM, USP37, NFATC2IP, PRR12, NF2, SUCO, TMEM242,
CDK13, AR, PKP2, TP53BP1, UCK2, SLIRP, VAMP2, DCAF13, GBF1, USP22, GATA6, MAPRE3, ZNF700, YPEL3, BRI3BP, USP46, CLASP1, PPFIA3, CSDE1, LTA4H, CLPTM1, STAM2, ORMDL2, INTS1, PPP2R5D,
ENC1, LIFR, WDR37, HSPG2, SEC61B, MYBL1, MAP4K4, CRYBG1, MAP4K2, PIAS4, NAGA, GLS, NKX3-1, VPS53, RELA, DENND4B, GPS1, ENSG00000283765, CASC3, SERP1, NUMBL, GUCY1B1, SMARCE1, FLT4, CALM3,
YKT6, EIF4H, RPS6KC1, TPR, BAG3, MR1, PDIA4, EGR3, STK38L, TFRC, PSMB4, NAPEPLD, EDF1, TOR1A, TXNDC5, ARMC1, WFS1, TMUB1, USP7, SNX27, NCAPH, CLU, TNRC6B, DNAJC5, CDYL,
AKT3, DNAJC3, ZC3H13, H2BC4, ZHX1, LY6K, SDC2, SLC41A1, METAP2, USP45, VPS26B, SAMM50, TNPO1, HOXB9, DSEL, BCL9, PPP6R1, DOCK7, SDHC, PRR14L, XYLT1, STRBP, SRM, SLC6A6, H1-4,
SEMA4C, ATN1, TAF8, CPA4, CREBRF, LATS2, CTNNA1, ATL2, ABHD13, DNAJC16, DDHD2, HNRNPC, SC5D, ZNF14, MLXIP, SH3GLB2, ERO1A, USP44, DDX5, MDM2, SESN1, GXYLT1, PPP6R3, SLC35F6, RAPH1,
MMP14, THOC2, PKM, CREBL2, CHD8, AGPAT1, MSANTD7, SETD1B, ZYX, MAVS, GAK, SAP30L, PYURF, FAM53B, PRDM2, H3-5, TSPYL4, G3BP1, IQCE, EFHD2, DYNLL2, DHX36, SEC11C, PPP2R2A, TM9SF2,
TCEAL9, MTMR2, PABIR2, LASP1, SFT2D2, DPH3, SUN1, BRWD3, NSUN5, TUBB, SERPINH1, HECW1, TMOD2, FGFR1OP2, PIEZO1, JADE1, CCDC86, SLC38A7, PRKDC, SYPL1, CREBBP, ARCN1, ZNF462, RLIM, GOT2,
SH3BP5L, POU2F1, ZDHHC18, BCL2, RNF2, RNF169, SLC22A17, NUDT3, EFNB1, LBR, CSE1L, DNAJC13, CPD, KDM2B, NPRL3, WASL, ARL4C, ADIPOR1, RNF10, TMEM222, MAP3K4, CDS1, PDE4B, ENSG00000241489, CDK5RAP1,
SETD1A, PPP2R1B, ANKRD33B, SACK1D, PHLDB2, MACF1, PNISR, GALNT1, DCPS, TCEAL1, TIMP2, RABL3, RBM26, GTF2E1, USP10, TTLL5, CALR, ZMYM2, TMX3, WBP1, UBE2J2, CARM1, FBXL20, CISD2, PTPA,
GUF1, UNK, SEC16A, TMTC3, NPM1, MAN2A2, MICB, RTL6, FAF2, DDX3X, HDLBP, SNX30, WIPI2, LAMB1, APOOL, ENSG00000257390, PHAF1, SQLE, GALNT6, MARK2, KRAS, FTSJ3, FBRS, AHNAK2, ITGB8,
ZNF367, FBXO5, PSMD6, ZFAND3, COX8A, DCTN6, WWP2, OSBPL9, LRP10, RBM34, SKI, RBM23, VPS13A, SSR3, USP53, TMEM63B, FAM220A, KIAA0232, EEIG1, MBTD1, GIGYF1, NUDT11, TUT4, PAICS, CYP51A1,
IMMT, ZMYM3, IQGAP1, PHF12, USPL1, KBTBD2, DDX6, MAP7D1, NPHP3, LIG4, DIS3, BCLAF1, MCM2, TMPPE, KCNMA1, C11orf68, LRRC58, RPRD1A, SLC12A6, UBAP2L, PLXNA1, SLC31A1, CXCR4, RPA1, KMT2A,
MED28, ELAVL1, TOPBP1, TRIM27, IL2RB, MON2, ANKRD52, CABIN1, ZBTB39, CHMP2B, ARHGAP11A, STK38, LARS1, IRS2, RBM33, EPHB4, BRD7, GAS2L1, PTK2B, GALK2, SGMS2, ACTG1, SMC2, ITGA6, CTPS1,
VANGL1, NAV1, NIF3L1, HOXB3, TDRD7, GTF2A1, PRPS1, TTBK2, TMEM127, ZNF264, FBXO21, MAGED1, HIP1, SLC43A2, BDH2, PGAP6, ISG20L2, CPEB3, MYCBP, EIF2S2, ZBTB44, GPRIN3, RALGAPB, DOCK3, SIN3B,
MIER3, FZD4, RORA, CIB1, ARF6, BICRAL, EDEM3, DHX9, MBD6, MPHOSPH8, SENP5, SLC29A1, NRP1, ATP11B, ASB1, FREM2, YTHDF3, RBCK1, CPSF6, PRDX4, ACTR3, TTC19, MFN1, ERLIN2, EIF4E2,
DDX17, CREB3L4, ILRUN, HOXA5, NARF, STRN4, UBR3, SREK1IP1, M6PR, TMEM50B, WIPF2, MBOAT2, SHMT2, KTN1, JAG2, COPG1, NDFIP1, CTDSPL, UBE2I, SEC63, GSPT1, GNPNAT1, ANKRD11, ID3, SNAPIN,
ESYT2, CEP72, AKAP13, CRIM1, ARHGEF12, TMPO, AKT1, EGFR, RNMT, MAGEA4, STX7, KLHL12, BRIX1, SLF1, REST, MOB3A, SEC61A1, RNF168, EPB41L4B, TMEM248, NUCKS1, LRP3, FBXW2, DPY19L1, ERG28,
EOLA1, ZC3H14, DNAJA1, HSP90AB1, SLC75A1, MTCL2, MAPKAPK2, MTARC1, KLHL27, BAK1, TSKU, OTULIN, GMNN, ATM, CLOCK, EML4, LRRC8B, ANXA1, NCOA1, MMD, PRDX1, NCOA6, METTL16, ANKRD50, ADCY3,
NCOA2, SPPL3, CSNK1D, CLN8, SOBP, CIP2A, WIPF1, DNAJC6, ATP5F1A, UQCR10, POLQ, ZNF800, PTP4A2, JDP2, DHX29, HP1BP3, BRAP, VGF, TMCC1, SEZ6L2, RNASEK, BCAT1, NIPAL2, GLG1, ATIC,
CAMK2A, TFAP4, G3BP2, HK1, MYO5A, ZFHX3, PGRMC2, SMARCC1, ZNF207, LCLAT1, ABHD2, UNC119B, ANKRD44, PDE7A, FOXK1, ITPKB, MET, ZKSCAN1, SLC44A1, SPATA2, BHLHE41, NUP205, STAU1, MBD2, SPTLC2,
SRPK1, ADRB1, INHBB, LRRC59, NCBP2AS2, CES2, DHX15, STAG1, TMEM87A, ASPH, CASP7, SLC11A2, PDHA1, INTS7, B3GALNT2, SLC45A3, DDA1, PCBP1, NUCB1, CHSY1, ARID3A, PSMD12, NME1-NME2, RPS6KA4, C1orf198,
ADRM1, TUBB4B, YOD1, STIL, CHP1, TMEM164, LPP, CPNE3, HOOK3, NADK, DDR1, MRPL30, MGAT5, EPB41, STX16, TBL1X, PSAP, NDST2, GLI2, CAMK1D, ZNF703, SPIN4, PLS3, MSN, LCMT1,
JARID2, TUBGCP4, IFIH1, ETV1, GOSR1, GBP4, SGMS1, ADAM22, SLC5A6, PEX11B, SKA2, TUBGCP3, APH1A, FMR1, DNA2, LAMTOR5, USP3, ATAT1, RAB3B, SERINC3, KBTBD6, RASA1, THG1L, UBQLN1, XRCC5,
BCL2L1, DEF8, FOLH1, RSF1, HINT3, ATP13A2, NPAS2, C19orf47, CERCAM, CALCOCO2, RAB6B, PRRG1, HSPB1, HIP1R, DPY19L3, ARF3, ZNF518B, ZDHHC23, RABGAP1L, MAU2, ARFGEF3, MAP9, GABPB2, ZMIZ1, ZNF100,
CFL2, PPIB, CXXC5, RAD23B, PPIP5K2, ZFC3H1, UGDH, S100PBP, SPATS2, ZIC5, LTBP3, SEMA6A, AFF1, ACP2, HNRNPA2B1, ZNF576, YLPM1, ORC1, BST2, BEND3, YWHAZ, MYBBP1A, FBXO11, TLN1, BCORL1,
DIAPH1, CRY2, PNMA2, SNRPC, SPOCK2, NQO2, BZW1, CHD1, ADGRG1, ASAP1, TTC9, DGKB, AURKA, NMT1, DESI2, SUZ12, FZD8, EPHA7, FLOT2, CIPC, CLCN5, WWP1, DCHS1, GPD2, MARF1,
KIAA1958, TET3, FBXL19, MOB1A, HIVEP1, ZNF639, SULF2, GARS1, SCD5, RFX7, CNOT6L, PET117, ERCC6, GGCT, DMXL2, SUPT16H, U2SURP, SEC24B, DCK, YY1, USP47, BLTP1, CCND2, NIN, EIF4G2,
CSNK1A1, ATG2B, PALLD, EIF4A1, CSRNP2, BRCA1, STIM1, PRC1, UBA52, PPP1R1B, RALGPS2, TOMM20, TMED9, PIGU, DCTD, GRWD1, SEPTIN7, ABHD10, PGM2L1, TOR1AIP1, FKBP9, MTDH, TTYH2, HCFC1, TGFBR1,
UBFD1, CTNND1, C1orf50, NCBP3, SS18L1, TMED7-TICAM2, MIA3, USP15, CERS6, DARS1, SMARCD1, ABI2, ENTPD4, CLSPN, MICALL1, DBN1, BCAP31, ENSG00000260272, RBM38, DMXL1, MAPRE2, ZNF746, GNB1, PLA2G12A, PPP1R13B,
DDX47, CCNB1, HACD2, SLC35H1, MSMO1, NBR1, PARK7, IPO5, SLC5A3, ATP5MC1, SOCS4, PICALM, GFM1, AHCYL1, SLC25A22, SHISA4, SMC1A, AIFM1, SRCAP, MARCHF1, ZNF236, SRP72, PCBP2, LAMC2, DNM1L,
ZDHHC3, LATS1, AHDC1, ASPM, PSMA5, PROSER1, STARD3NL, QSER1, CPT1A, MYH10, ZKSCAN8, SYNE3, CRACD, TSPYL1, ATXN7L1, BTBD7, ARPC4, SLAIN2, PTPRU, MICAL3, RASSF8, TULP4, DNAJC27, TTC28, ZNF652,
ADI1, FAM168A, ERAP1, PPP2R5E, XPR1, LMBR1, JUP, E2F7, MEX3D, HNRNPAB, ERLIN1, CRELD1, NAP1L4, TMED8, ZMYND8, PSMA4, HNRNPA0, REPIN1, TUBA1A, SCAF1, PIK3R2, DLD, RMDN3, ZBTB34, TMT1A,
PTBP3, CCNJ, RAB3GAP2, NUB1, FOXP4, GRPEL1, PIGO, FOXN2, PAPOLA, SSRP1, PAM, ABI1, CAPN1, GMPS, PLEKHA3, MAIP1, CBFA2T3, RBL1, LONP2, PHGDH, REV3L, CUTA, PPP1R3B, CILK1, CHMP3,
ZCCHC3, QKI, PCNX1, SDC1, KHSRP, EIF6, SDR39U1, ADGRL2, RALGAPA1, UBN2, TMED2, TEAD1, SLC22A23, AP3M1, TXNDC12, ALMS1, HSPA4L, MEX3B, PYGO2, UBE2K, PTEN, UBE2H, CDCP1, CD81, COTL1,
ZNF592, MGA, PHC3, TNRC18, CMTR2, TSPAN13, NFAT5, ZMYM4, DOCK5, AGPAT3, MARCHF8, APLP2, ANGEL2, PCNX3, ZNF638, RAB5C, FCHSD2, RLF, MMP3, CLHC1, SPINT1, ARFGEF2, LARP4, TTI1, ELF2,
CNST, SEPTIN11, ATP11A, GNG12, ARPC5, RETREG2, MAP3K1, MRPS28, CLASP2, IGSF8, INIP, ST6GAL1, STRN3, RPS14, FBXW11, RAN, CAP2, SMG1, ADIPOR2, PPP1R2, STT3B, NECAB1, SLC36A4, IL13RA1, ELP3,
CCT2, RSL24D1, EMG1, PIP4K2B, OBSCN, FAM171B, KLHL20, BACE2, EXT1, UBE2A, HOXC8, KIAA1549, H3-3B, SSH1, FARP1, C5orf24, DDI2, RACGAP1, NR1D2, TASOR, SELENOT, SOCS7, RPF2, VKORC1, CTDSPL2,
EPB41L2, CNP, RO60, SLC33A1, AK4, IKZF2, CEP120, BAZ1B, KIF2A, MAPK14, CUL4A, UBA6, SHISA5, NTAQ1, GAN, COX10, RGS5, ADAM10, ERAL1, CREB3L1, RAB1A, PRRC2A, USP34, PPARD, VSIG10,
RABGAP1, SLC39A13, CSNK2A2, YWHAE, NHSL3, ARRDC2, TIMM50, PER1, RPS23, NAB1, VIRMA, HSPA13, NHS, SRSF11, PRKAR1A, VAT1, MCM4, KLHL42, ZNF148, HELLS, TMEM183A, UBLCP1, MAST3, SGTA, ZNF385A,
TRIP13, PGGT1B, CBY1, FAM168B, TRIM32, POC1A, PXMP4, DDHD1, TNPO2, TRIP12, PPA1, LENG8, LPCAT1, EFNB2, AMOTL1, ACTR2, LDAF1, LEMD3, TFAP2C, TMEM41B, RPL11, H2AC8, WDR5, MAN1A2, PBRM1,
TP53INP1, RBM3, EIF2A, FRS2, FOXC1, GFOD1, ZSWIM1, YWHAH, NCAPD2, NSD2, PASK, CASK, MAPK1, TMED3, NUP98, SPIN1, THAP12, ATP6V1B2, NPTX2, ATE1, FHIP1A, LAPTM4A, RBM14, ARL8A, SGO2,
TFCP2, UNKL, TRMT10B, PSMD7, SH3PXD2A, RAB11FIP1, NDUFS4, MMS22L, FRYL, CDK19, PGM1, NFIX, SPRYD3, CIAO2B, PTPN12, SLC2A4RG, EZH1, XPO5, PHF6, DECR1, CDC42SE2, ENDOD1, ATF7IP, GANAB, TBCC,
YPEL5, MYO1C, HNRNPUL1, PLAG1, TTLL4, SMARCAD1, FLVCR1

Targets supported by HITS-CLIP, PAR-CLIP, RIP-Seq (69):
- ABT1 (activator of basal transcription 1)
- ACTB (actin beta)
- ADO (2-aminoethanethiol dioxygenase)
- AK3 (adenylate kinase 3)
- ALDH18A1 (aldehyde dehydrogenase 18 family member A1)
- ATAD1 (ATPase family AAA domain containing 1)
- ATG9A (autophagy related 9A)
- ATL3 (atlastin GTPase 3)
- ATXN10 (ataxin 10)
- BEX3 (brain expressed X-linked 3)
- BICD2 (BICD cargo adaptor 2)
- C18orf32 (chromosome 18 open reading frame 32)
- COPS7A (COP9 signalosome subunit 7A)
- CSTF1 (cleavage stimulation factor subunit 1)
- DCAF15 (DDB1 and CUL4 associated factor 15)
- DDX20 (DEAD-box helicase 20)
- DHX30 (DExH-box helicase 30)
- DPP8 (dipeptidyl peptidase 8)
- EARS2 (glutamyl-tRNA synthetase 2, mitochondrial)
- ERGIC1 (endoplasmic reticulum-golgi intermediate compartment 1)
- FAM216A (family with sequence similarity 216 member A)
- FEM1A (fem-1 homolog A)
- FN3KRP (fructosamine 3 kinase related protein)
- FOXF1 (forkhead box F1)
- GATAD2A (GATA zinc finger domain containing 2A)
- GRSF1 (G-rich RNA sequence binding factor 1)
- HNRNPK (heterogeneous nuclear ribonucleoprotein K)
- KANK1 (KN motif and ankyrin repeat domains 1)
- LIN54 (lin-54 DREAM MuvB core complex component)
- MED20 (mediator complex subunit 20)
- MSI2 (musashi RNA binding protein 2)
- MTMR12 (myotubularin related protein 12)
- NCOR1 (nuclear receptor corepressor 1)
- OSBPL8 (oxysterol binding protein like 8)
- PABPN1 (poly(A) binding protein nuclear 1)
- PAFAH1B1 (platelet activating factor acetylhydrolase 1b regulatory subunit 1)
- PAK2 (p21 (RAC1) activated kinase 2)
- PHC2 (polyhomeotic homolog 2)
- PLAA (phospholipase A2 activating protein)
- PLAGL2 (PLAG1 like zinc finger 2)
- PNPO (pyridoxamine 5'-phosphate oxidase)
- POLR1B (RNA polymerase I subunit B)
- PRDX6 (peroxiredoxin 6)
- PRKACA (protein kinase cAMP-activated catalytic subunit alpha)
- PSME3 (proteasome activator subunit 3)
- RARG (retinoic acid receptor gamma)
- RNF216 (ring finger protein 216)
- RXRA (retinoid X receptor alpha)
- SAMD1 (sterile alpha motif domain containing 1)
- SFMBT1 (Scm like with four mbt domains 1)
- SLC2A1 (solute carrier family 2 member 1)
- SLC46A1 (solute carrier family 46 member 1)
- SMARCD2 (SWI/SNF related BAF chromatin remodeling complex subunit D2)
- SMPD4 (sphingomyelin phosphodiesterase 4)
- SPAG9 (sperm associated antigen 9)
- SPOP (speckle type BTB/POZ protein)
- SPTAN1 (spectrin alpha, non-erythrocytic 1)
- STAT1 (signal transducer and activator of transcription 1)
- TBC1D14 (TBC1 domain family member 14)
- TEX261 (testis expressed 261)
- TFPI2 (tissue factor pathway inhibitor 2)
- TM9SF4 (transmembrane 9 superfamily member 4)
- TMED7 (transmembrane p24 trafficking protein 7)
- TPD52L2 (TPD52 like 2)
- TRAM2 (translocation associated membrane protein 2)
- TRAPPC10 (trafficking protein particle complex subunit 10)
- TRPS1 (transcriptional repressor GATA binding 1)
- TTC9C (tetratricopeptide repeat domain 9C)
- USP19 (ubiquitin specific peptidase 19)

Targets supported by HITS-CLIP, PAR-CLIP, RIP-Seq, RNA-Seq (11):
- DHCR24 (24-dehydrocholesterol reductase)
- KLHDC10 (kelch domain containing 10)
- MCM5 (minichromosome maintenance complex component 5)
- PPP1CB (protein phosphatase 1 catalytic subunit beta)
- RAB4A (RAB4A, member RAS oncogene family)
- RCC2 (regulator of chromosome condensation 2)
- RGS2 (regulator of G protein signaling 2)
- SBDS (SBDS ribosome maturation factor)
- SPRING1 (SREBF pathway regulator in golgi 1)
- TMED10 (transmembrane p24 trafficking protein 10)
- YIPF5 (Yip1 domain family member 5)

Targets supported by HITS-CLIP, PAR-CLIP, RIP-Seq, RNA-Seq, qCLASH (4):
LRRC47, DCTN4, WDFY1, MRPS7

Targets supported by HITS-CLIP, PAR-CLIP, RIP-Seq, qCLASH (4):
SLC44A2, PTBP1, CCND1, ATP2A2

Targets supported by HITS-CLIP, PAR-CLIP, RNA-Seq (13):
AASDHPPT, ARL1, ARL8B, CCNI, CD164, CEP20, COPS4, GMFB, MAPK6, NOTCH2, OXSR1, SAR1A, VMA21

Targets supported by HITS-CLIP, PAR-CLIP, RNA-Seq, qCLASH (2):
CAPZA1, CDC50A

Targets supported by HITS-CLIP, PAR-CLIP, qCLASH (71):
AFG3L2, AKR1B1, ARHGAP5, ATP1A1, ATXN2L, BCR, CAND1, CDC27, CDC34, CHD4, CIC, CLSTN1, CLTC, CMTM4, CREB3L2, DUSP7, EIF1AX, EIF2AK1, FAM43A, FEM1B, FN1, GNAI3, GNS, GPI, HIF1AN,
HIPK2, HMGA2, HNRNPA3, HSPA8, KIF5B, KITLG, LAMC1, LOC128125822, LPGAT1, MT-ND4, MT-ND6, NEURL4, NF1, NHLRC2, OS9, PABPC1, PAIP1, PIKFYVE, PIP4K2C, PTCH2, RAB1B, RAC1, RBFOX2, RDH11, RPN2
